beta thalassemia
Drosophila melanogaster, Alliance of Genome Resources disease annotations

A thalassemia characterized by the reduced or absent synthesis of the beta globin chains of hemoglobin.

Identifier: DOID:12241
Synonyms: Beta-thalassemia, lermontov type; beta thalassemias; beta Type Microcytemia; beta Type Microcytemias; beta Type Thalassemia; beta Type Thalassemias
Parent terms: is a thalassemia
Child terms with annotated genes: autosomal dominant beta thalassemia (1); delta beta-thalassemia (1); X-linked thrombocytopenia with beta-thalassemia (2)
Evidence codes: IEA electronic annotation

Associated genes (9):
- GstT1 (Glutathione S transferase T1): implicated via orthology, IEA based on GSTT1 (Hsa)
- glob1 (globin 1): implicated via orthology, IEA based on HBB (Hsa), Hbb-b1 (Mmu)
- Cph (Chronophage): implicated via orthology, IEA based on BCL11A (Hsa)
- srp (serpent): implicated via orthology, IEA based on GATA1 (Hsa)
- GstT4 (Glutathione S transferase T4): implicated via orthology, IEA based on GSTT1 (Hsa)
- HBS1 (HBS1): implicated via orthology, IEA based on HBS1L (Hsa)
- GATAd (GATAd): implicated via orthology, IEA based on GATA1 (Hsa)
- GstT3 (Glutathione S transferase T3): implicated via orthology, IEA based on GSTT1 (Hsa)
- GstT2 (Glutathione S transferase T2): implicated via orthology, IEA based on GSTT1 (Hsa)
